Organism: Caenorhabditis elegans
Source: WormEnrichr library GO Biological Process 2018
Set type: genes annotated to a Gene Ontology biological process

Genes (42):
act-5, arl-13, arl-3, arl-6, bbs-8, C18B2.5, che-10, che-11, che-13, che-2, che-3, daf-10, daf-11, daf-25, dlc-1, dlc-2, dlc-3, dlc-4, dlc-5, dyf-2, dyf-3, dyf-5, F09G8.5, F52B5.2, hyls-1,
jbts-14, klp-20, mig-10, mks-5, odr-3, osm-1, osm-12, osm-3, osm-5, osm-6, ptp-8, rilp-1, unc-101, unc-115, unc-119, unc-59, unc-61

Gene set: plasma membrane bounded cell projection assembly (GO:0120031)
